Transcription factor: MEIS2 (Meis homeobox 2)
Species: Homo sapiens
Database: ChEA3 tissue library, endocrine glands
Content: genes co-expressed with the factor in samples of this tissue

Co-expressed genes (300):
ERN1, RP11-49G2.4, SNAPC5, AC138517.6, SNRPGP10, GS1-21A4.2, CYP2AB1P, TWIST2, RP4-603I14.3, RP11-380G5.3, AC133141.1, AC004129.9, RP11-368J22.2, DRD5, RP11-169K17.2, OR7E104P, JPH4, PPIAP23, HENMT1, BOLA3P3, RP11-777B9.4, RP11-486O13.3, BTF3L4P4, MTND1P27, RP11-813P10.2,
OR5F1, TEDDM2P, GPR63, CTD-3107M8.1, RP11-417J1.3, RP11-126O22.9, RP11-167N24.3, CCR12P, POTEB, PSMD8P1, RP1-56K13.6, PRSS59P, U66059.29, CBX1P3, IPPKP1, RP11-83M16.1, RPS20P5, MTND4P5, OSTCP1, RPL35P4, RP11-453D16.2, FABP5P1, CIR1P1, OR1K1, RP11-748L13.7,
KRTAP10-6, RPL35AP32, PTGER4P2, RP4-654H19.2, AC004980.8, TTLL2, TXNDC2, RPL17P26, RP11-748L13.2, RP11-550C4.4, GABRB1, DQX1, PPIAP27, RPL37P1, TSGA10IP, MIX23P1, RP11-401N16.2, SPCS2P1, MCF2, SP3P, RPSAP66, PRR25, RPL36AP29, RPS18P6, CTB-31N19.4,
EIF4BP8, CBX1P1, RP11-8P13.1, CTD-2528L19.3, NTSR1, CH17-8C20.5, EYS, SAGE4P, MTND4P4, RHBDF1P1, LLNLR-271C9.1, RP4-725G10.3, RP11-404P21.8, OR52N4, CALHM5, HNRNPA1P65, RPL7AP3, CTD-2207O23.10, CFL1P6, TMEM270, RPL37AP1, RP11-432F4.2, AC108448.2, GATA4, RP11-365H23.1,
RPL9P18, RPS3AP43, NIFKP3, PMCHL1, RP11-172F4.2, RP11-510M2.7, ADH5P4, HNRNPA3P7, BOLA2P2, RPL37AP8, TMEM200A, SMIM12, CTD-2515H24.1, GXYLT1P5, SYCE2, SPDYE19P, RAD23BP1, RP11-520H14.1, FOXH1, GDPD2, RPL6P8, RP11-298C3.2, EID2B, DNAJC19P1, RNASE13,
RPL17P25, RP11-752P2.2, ZNF426, AC109829.2, ZNF92, RP1-140K8.2, RPL12P15, AC010412.1, AC022405.1, PABIR1, MAP1A, RTN4IP1, RPL21P42, LRRC71, RPL5P14, WASHC2FP, MUCL1, RPS27AP2, RAET1E, RP11-364M6.1, WASHC2EP, MYL12BP1, RP11-603J24.7, MYO16, RP11-221H10.2,
AGGF1P8, RP11-21G15.1, CPED1, LACTB2, RP11-99A14.1, SAMM50, ARX, RPL5P32, AC080125.1, NXPE4, NPM1P31, RP11-158C21.2, TLCD5, PI3, AF121897.4, ADAM8, CTD-2302E22.1, VWA3B, RDH14, RPGR, RP11-629F19.1, RP11-70F11.2, VDAC1P4, AC092106.1, RP11-318A15.7,
CDC7, PFN4, RP11-398J16.1, TSSK6, RPS3AP14, RP4-781L3.1, DCP1B, IGSF11, GNPDA2, RNF223, NXNL1, RPS11P6, LRRC49, ZMAT5, NUP210L, MEX3A, MATN4, RP11-342F17.2, RP11-8J23.1, SNAI2, RP11-262D11.2, NFE2L3P1, AC073551.1, BLK, ALMS1P1,
RP11-165H4.2, SRPRB, LAMTOR3P2, TMEM191C, RP11-379B18.1, FAM135B, RP11-438L7.3, CTD-3214H19.12, RP11-269M20.1, RPSAP46, PGM2, OR8S1, EXO5, ANXA8, RP11-126D17.1, CNGA4, SLC1A3, SULT1E1, SOX8, RP11-390F4.2, RP11-615I16.1, OR7A17, SYT3, RP11-360D2.2, RP11-362F19.2,
FMO6P, RP3-347M6.1, FAM9B, LEFTY2, SPDYE9, RP11-305L7.5, OTOG, ACP3, MMADHC, SETMAR, AC009302.2, HOXC9, RP11-203I2.2, RPL21P123, CELA2A, PYY, TSPAN6, PFN1P11, CTC-329H14.1, RP11-219G10.1, RP11-407P18.1, WDR77, AC092798.2, OR6R2P, RIMS1,
KRT18P60, RP11-400K9.1, RP11-809N15.3, CTC-444N24.9, DYNLT4, RPL23AP38, GAPDHP24, RP11-20I20.1, ACTG2, CARM1LP, RPL37P23, MLC1, UBE2V1P2, RP11-83M16.3, RIMS2, SMIM11, PCDHGA1, RPS15AP25, SSX5, IZUMO1, PRDM14, CTC-550B14.1, SEMA5A, RP11-728C8.1, ANXA8L1,
HEPH, CFL1P4, CCDC175, ZBED8L, PDSS1, CABP7, RPL35P2, KRR1, RPS19P1, ADGRF2P, MND1, ASB10, LINC01347, SAC3D1, AC008810.1, AL135745.1, CPHL1P, RUNX1T1, SRD5A2, SC22CB-1E7.1, RP11-12A20.7, ARHGAP28, DPH3, ZNF581, RP11-20O24.4
